rectal development variant
Caenorhabditis elegans, WormBase phenotype annotations

Any variation in the progression of the cuticle-lined sinus opening on the posterior ventral surface of the animal over time from its formation to its mature structure compared to control (Wormatlas). The function of the rectum is to excrete waste products from the alimentary system.

Identifier: WBPhenotype:0000347
Parent terms: is a alimentary system development variant

Genes whose perturbation gives this phenotype (5):
- mab-9 (T-box protein 12): (allele) WB:WBVar00143856
- glp-1 (glp-1/Notch intracellular domain): (allele) WBPaper00001930
- pha-4 (Defective pharyngeal development protein 4): (allele) WB:WBVar00241132
- apx-1 (Anterior pharynx in excess protein 1;Delta-like protein;EGF-like domain-containing protein): (allele) WBPaper00001930
- ceh-6 (Homeobox protein ceh-6): (allele) WB:WBVar00088901
